mmu-miR-290b-5p
Mus musculus, DIANA-TarBase v9

Targets supported by HITS-CLIP (2):
- Tmem70 (transmembrane protein 70)
- Anxa7 (annexin A7)
